GO term: vesicle fusion with Golgi apparatus
Species: Nakaseomyces glabratus CBS 138
Database: Gene Ontology annotations
Description: The joining of the lipid bilayer membrane around a vesicle to the lipid bilayer membrane around the Golgi.
Identifier: GO:0048280
Parent terms: is a vesicle fusion; is a Golgi organization; part of Golgi vesicle transport
Aspect: biological process
Evidence codes: IEA electronic annotation

Genes annotated directly (1):
- CAGL0D00924g: acts upstream of or within, IEA
